Organism: Homo sapiens
Source: ChEA3 tissue library, adipose
Content: genes co-expressed with the factor in samples of this tissue

Co-expressed genes (300):
WDR74, SACK1A, ZNF3, C5orf63, NRSN1, FDXR, WDR3, PKD2L1, ATP5F1EP2, WDR49, PLLP, CDKN1A, ASCC3, MDM2, AL109923.1, CLPB, PPEF2, FAM151A, CTC-260F20.3, ZNF485, AL021546.6, HSPA8P8, DNAI3, PLCG2, CLCA2,
ATP5F1AP2, POLR1E, STK26, KLHL18, PTCH2, RPL7L1P3, DAOA, LRBA, NUDT4B, NUDT4P2, UGT1A4, HSPA4L, EEF1GP1, PNPO, FRRS1, RP11-557J10.3, IRS4, ARMC8, AL513412.1, NCR3LG1, TMEM135, ANKRD19P, RRM2B, OLAH, ZNF124,
UGT1A5, CCDC134, RBMXL1, EEF1A1P36, RP11-1012A1.4, AFG3L2, NDUFB1, ZNF35, RP11-728K20.1, RP11-500M8.7, SLC7A6, FOCAD, UNC13B, HSPA8P9, ROS1, SLC39A9, AP000350.10, ADH1A, BEST1, URB2, ACSF2, NBAS, GBE1, FBXO22, UQCRHL,
TRIM35, EEF1A1P3, FAM86GP, PLA2G10, RP4-765C7.2, RPS3AP44, GAS2L2, MRPL30, RP11-771F20.1, AC007325.3, AC023491.1, RP11-234B24.6, SNX29P1, AC114755.7, SPG7, EEF1A1P22, EIF4A1, XPNPEP1, RP11-745O10.4, ATP5PD, ACSL5, RIMBP3B, ZFR2, NUGGC, CTD-2184D3.1,
GALK2, ZNF586, RP11-267J23.1, PRORP, ZNF79, C22orf15, METTL8P1, TMT1A, TMX2P1, PAICSP1, RP11-176H8.1, SLC19A2, RPS3AP49, UGT1A3, CDK15, CCNH, RIMBP3C, SLC7A5P2, CPB2, EPHA3, PPM1D, FASTKD5, UBASH3B, STARD7, ZSCAN5A,
C19orf67, RP11-111F16.2, HSP90AB2P, JSRP1, ERCC8, SLC9A6, TRPM1, RP11-278L15.6, ZNF132, ZNF17, HSPA8P1, ATG16L1, AKR1E2, HEATR3, YARS2, ATP6V1A, ZNF831, HSPA8P7, FCRLA, HSD17B4, AC127070.1, RP11-589F5.4, RP11-613M10.8, RPS3AP6, AEN,
RPS12P26, FBXO46, SLC25A52, ARFGEF2, IL21R, SHC1, RP11-371A22.1, RXRG, EBP, PRPSAP2, DENND4A, TTI2, RAP1GDS1, NCAPD2P1, RP11-174F8.1, GATC, CLTCL1, ARMC10P1, CYCSP45, SUMO1P3, TM7SF3, QRICH2, NECAP1, RP11-49K24.6, CTD-3138B18.4,
HAVCR1, AARS2, UROS, DNM1P47, SIL1, MRPS36P1, SLC25A51, FASTKD2, POLH, RP3-522P13.1, APOL2, CAMSAP1, PHLDB3, INGX, CLMN, KCNK7, EARS2, FASTKD4, BZW1P2, RP1-273G13.1, SFXN1, LARS2, EEF1A1P2, RPL9P31, ARGFX,
SNX19P2, RANBP17, LSMEM2, EIF4BP7, NNT, RP11-25P11.2, C1QBP, CACUL1, SEC23A, URGCP, RP11-111H13.1, PMS2P9, GLRX5, HSPA8P5, SLC2A14, AL135787.1, FAR2, JMJD4, POLR1B, USP32, AQP11, HADHA, PHKA1P1, H2BP1, SLC5A11,
ZNF805, PCCB, SELENOI, PLCXD1, ATL2, CLUL1, LETM1P2, PTCHD4, GRPEL1, NME1, FNDC4, ZMAT5, DDX31, GXYLT2, ZNF543, AP5S1, RPS4XP22, PPP1R15B, NR1H3, EEF1A1P32, RP11-293I14.2, DDX49, DDB2, VANGL1, PDSS1,
PDHX, ATR, ESRRA, RP11-378G13.2, TP53RK, SLC2A6, ZNF460, MARS2, RLIM, MLIP, SNTB1, UBE3C, NF2, AASDH, RP11-80H5.5, RRP9, GLUD1, RP4-612B15.2, PANK1, TIPARP, ACY1, CYP3A7-CYP3A51P, TNFAIP3, TPMTP1, CIAPIN1,
PIGN, EI24, LGR6, UQCRFS1P1, AP000354.2, NPM1P40, PAFAH1B2, EEF1A1P9, RP11-651P23.4, EEF1A1P8, TASOR2, RPS10-NUDT3, MRPL30P1, FRMD8, FERRY3, BX842568.1, RP1-228H13.1, SUCLA2P1, IPPK, ZNF189, TTI1, POMK, IARS1, MTFMT, RSPH9

Transcription factor: ZNF354B (zinc finger protein 354B)
